Short stature due to partial GHR deficiency
Homo sapiens, Orphanet rare diseases and associated genes

Short stature due to partial GHR deficiency is a rare, genetic, endocrine disease characterized by idiopathic short stature due to diminished GHR function (decreased ligand binding or reduced availability of receptor), thus resulting in partial insensitivity to growth hormone.

Identifier: ORPHA:314802
Parent terms: is a Growth hormone insensitivity syndrome

Associated genes (1):
- GHR (growth hormone receptor): disease-causing germline mutation(s)
